Smith-McCort dysplasia
Rattus norvegicus, Rat Genome Database disease ontology annotations

A Dyggve-Melchior-Clausen disease that is characterized by short limbs and a short trunk with a barrel-shaped chest.

Identifier: DOID:0060247
Synonyms: SMC
Parent terms: is a Dyggve-Melchior-Clausen disease
Child terms with annotated genes: Smith-McCort dysplasia 1 (1); Smith-McCort dysplasia 2 (1)
Evidence codes: ISO sequence orthology; ISS sequence or structural similarity

Genes annotated directly (1):
- Dym (dymeclin): ISO from CTD; ISS from MouseDO

Further genes annotated to more specific terms (1):
Rab33b
